Gene-disease associations from all sources, text mining included, DisGeNET
Organism: Homo sapiens

MICROSPHEROPHAKIA AND/OR MEGALOCORNEA, WITH ECTOPIA LENTIS AND WITH OR WITHOUT SECONDARY GLAUCOMA: LTBP2
MICROTIA WITH OR WITHOUT HEARING IMPAIRMENT: HOXA2
MICROTIA WITHOUT HEARING IMPAIRMENT: HOXA2
MICROVASCULAR COMPLICATIONS OF DIABETES, SUSCEPTIBILITY TO, 1(finding): VEGFA
MICROVASCULAR COMPLICATIONS OF DIABETES, SUSCEPTIBILITY TO, 2 (finding): EPO
MICROVASCULAR COMPLICATIONS OF DIABETES, SUSCEPTIBILITY TO, 3 (finding): ACE
MICROVASCULAR COMPLICATIONS OF DIABETES, SUSCEPTIBILITY TO, 4 (finding): IL1RN
MICROVASCULAR COMPLICATIONS OF DIABETES, SUSCEPTIBILITY TO, 5 (finding): PON1
MICROVASCULAR COMPLICATIONS OF DIABETES, SUSCEPTIBILITY TO, 6 (finding): SOD2
MICROVASCULAR COMPLICATIONS OF DIABETES, SUSCEPTIBILITY TO, 7 (finding): HFE
MIDFACE HYPOPLASIA, HEARING IMPAIRMENT, ELLIPTOCYTOSIS, AND NEPHROCALCINOSIS: AMMECR1
MIGRAINE WITH OR WITHOUT AURA, SUSCEPTIBILITY TO, 13: KCNK18
MIGRAINE, SPORADIC HEMIPLEGIC: CACNA1A, ATP1A2
MIGRAINE, SPORADIC HEMIPLEGIC, WITH PROGRESSIVE CEREBELLAR ATAXIA: CACNA1A
MIRROR MOVEMENTS 1: DCC, LINC01917
MIRROR MOVEMENTS 2: RAD51
MIRROR MOVEMENTS 3: DNAL4, SUN2
MIRROR MOVEMENTS 4: NTN1
MITOCHONDRIAL COMPLEX I DEFICIENCY, MITOCHONDRIAL TYPE 1: ND3
MITOCHONDRIAL COMPLEX I DEFICIENCY, MITOCHONDRIAL TYPE 2 (finding): TRNN
MITOCHONDRIAL COMPLEX I DEFICIENCY, MITOCHONDRIAL TYPE 3 (finding): ND1
MITOCHONDRIAL COMPLEX I DEFICIENCY, NUCLEAR TYPE 10: NDUFAF2
MITOCHONDRIAL COMPLEX I DEFICIENCY, NUCLEAR TYPE 11: NDUFAF1
MITOCHONDRIAL COMPLEX I DEFICIENCY, NUCLEAR TYPE 12: NDUFA1
MITOCHONDRIAL COMPLEX I DEFICIENCY, NUCLEAR TYPE 13: NDUFA2
MITOCHONDRIAL COMPLEX I DEFICIENCY, NUCLEAR TYPE 14: NDUFA11
MITOCHONDRIAL COMPLEX I DEFICIENCY, NUCLEAR TYPE 15: NDUFAF4
MITOCHONDRIAL COMPLEX I DEFICIENCY, NUCLEAR TYPE 16: NDUFAF5
MITOCHONDRIAL COMPLEX I DEFICIENCY, NUCLEAR TYPE 17: NDUFAF6
MITOCHONDRIAL COMPLEX I DEFICIENCY, NUCLEAR TYPE 18: NDUFAF3, DALRD3
MITOCHONDRIAL COMPLEX I DEFICIENCY, NUCLEAR TYPE 19: FOXRED1
MITOCHONDRIAL COMPLEX I DEFICIENCY, NUCLEAR TYPE 2: NDUFS8
MITOCHONDRIAL COMPLEX I DEFICIENCY, NUCLEAR TYPE 20: ACAD9, KIAA1257
MITOCHONDRIAL COMPLEX I DEFICIENCY, NUCLEAR TYPE 21: NUBPL
MITOCHONDRIAL COMPLEX I DEFICIENCY, NUCLEAR TYPE 22: NDUFA10
MITOCHONDRIAL COMPLEX I DEFICIENCY, NUCLEAR TYPE 23: NDUFA12
MITOCHONDRIAL COMPLEX I DEFICIENCY, NUCLEAR TYPE 24: NDUFB9
MITOCHONDRIAL COMPLEX I DEFICIENCY, NUCLEAR TYPE 25: NDUFB3
MITOCHONDRIAL COMPLEX I DEFICIENCY, NUCLEAR TYPE 26: NDUFA9
MITOCHONDRIAL COMPLEX I DEFICIENCY, NUCLEAR TYPE 27: MTFMT
